# Immunoglobulin

Organism: Homo sapiens
Source: Enrichr library InterPro Domains 2019
Set type: genes whose proteins contain a domain or belong to a family
Resource: https://www.ebi.ac.uk/interpro/

Genes (70):
- AGER (advanced glycosylation end-product specific receptor)
- AMIGO2 (adhesion molecule with Ig like domain 2)
- BOC (BOC cell adhesion associated, oncogene regulated)
- BTLA (B and T lymphocyte associated)
- CD200 (CD200 molecule)
- CD33 (CD33 molecule)
- CD4 (CD4 molecule)
- CD79A (CD79a molecule)
- CEACAM1 (CEA cell adhesion molecule 1)
- CEACAM21 (CEA cell adhesion molecule 21)
- CHL1 (cell adhesion molecule L1 like)
- CSF1R (colony stimulating factor 1 receptor)
- CXADR (CXADR cell adhesion molecule)
- EMB (embigin)
- FCGR1A (Fc gamma receptor Ia)
- FCRL3 (Fc receptor like 3)
- FCRL4 (Fc receptor like 4)
- FGFR1 (fibroblast growth factor receptor 1)
- FLT1 (fms related receptor tyrosine kinase 1)
- FLT3 (fms related receptor tyrosine kinase 3)
- IGHA2 (immunoglobulin heavy constant alpha 2 (A2m marker))
- IGHD (immunoglobulin heavy constant delta)
- IGLON5 (IgLON family member 5)
- IGSF1 (immunoglobulin superfamily member 1)
- IL1R2 (interleukin 1 receptor type 2)
- IL1RAPL1 (interleukin 1 receptor accessory protein like 1)
- IL1RAPL2 (interleukin 1 receptor accessory protein like 2)
- IL6R (interleukin 6 receptor)
- KDR (kinase insert domain receptor)
- KIR2DL1 (killer cell immunoglobulin like receptor, two Ig domains and long cytoplasmic tail 1)
- KIR2DL2 (killer cell immunoglobulin like receptor, two Ig domains and long cytoplasmic tail 2)
- KIR2DL3 (killer cell immunoglobulin like receptor, two Ig domains and long cytoplasmic tail 3)
- KIR2DL4 (killer cell immunoglobulin like receptor, two Ig domains and long cytoplasmic tail 4)
- KIR2DL5A (killer cell immunoglobulin like receptor, two Ig domains and long cytoplasmic tail 5A)
- KIR2DL5B (killer cell immunoglobulin like receptor, two Ig domains and long cytoplasmic tail 5B)
- KIR2DS1 (killer cell immunoglobulin like receptor, two Ig domains and short cytoplasmic tail 1)
- KIR2DS2 (killer cell immunoglobulin like receptor, two Ig domains and short cytoplasmic tail 2)
- KIR2DS3 (killer cell immunoglobulin like receptor, two Ig domains and short cytoplasmic tail 3)
- KIR2DS4 (killer cell immunoglobulin like receptor, two Ig domains and short cytoplasmic tail 4 (gene/pseudogene))
- KIR2DS5 (killer cell immunoglobulin like receptor, two Ig domains and short cytoplasmic tail 5)
- KIR3DL1 (killer cell immunoglobulin like receptor, three Ig domains and long cytoplasmic tail 1)
- KIR3DL2 (killer cell immunoglobulin like receptor, three Ig domains and long cytoplasmic tail 2)
- KIR3DL3 (killer cell immunoglobulin like receptor, three Ig domains and long cytoplasmic tail 3)
- KIR3DS1 (killer cell immunoglobulin like receptor, three Ig domains and short cytoplasmic tail 1)
- KIR3DX1 (killer cell immunoglobulin like receptor, three Ig domains X1 (pseudogene))
- KIT (KIT proto-oncogene, receptor tyrosine kinase)
- LILRA2 (leukocyte immunoglobulin like receptor A2)
- LILRA4 (leukocyte immunoglobulin like receptor A4)
- LILRA6 (leukocyte immunoglobulin like receptor A6)
- LILRB1 (leukocyte immunoglobulin like receptor B1)
- LILRB4 (leukocyte immunoglobulin like receptor B4)
- LILRB5 (leukocyte immunoglobulin like receptor B5)
- MCAM (melanoma cell adhesion molecule)
- MERTK (MER proto-oncogene, tyrosine kinase)
- MFAP3 (microfibril associated protein 3)
- MYOM3 (myomesin 3)
- NFASC (neurofascin)
- NTM (neurotrimin)
- NTRK3 (neurotrophic receptor tyrosine kinase 3)
- PDGFRB (platelet derived growth factor receptor beta)
- PTPRM (protein tyrosine phosphatase receptor type M)
- SEMA3B (semaphorin 3B)
- SEMA3E (semaphorin 3E)
- SEMA3G (semaphorin 3G)
- SEMA4D (semaphorin 4D)
- SIGLEC6 (sialic acid binding Ig like lectin 6)
- THY1 (Thy-1 cell surface antigen)
- TIE1 (tyrosine kinase with immunoglobulin like and EGF like domains 1)
- VCAM1 (vascular cell adhesion molecule 1)
- VSIG10 (V-set and immunoglobulin domain containing 10)
